Eligmodontia morgani: curated Gene Ontology annotations
Source: UniProt-GOA
Evidence codes: ISS sequence or structural similarity

mitochondrial inner membrane (cellular component, GO:0005743)
- MT-CYB (Cytochrome b): located in, ISS
